small nucleolar ribonucleoprotein complex assembly
Homo sapiens, Harmonizome dataset GO Biological Process Annotations 2023

The aggregation, arrangement and bonding together of proteins and a snoRNA to form a small nucleolar ribonucleoprotein (snoRNP) complex. (Gene Ontology, GO_0000491)

Link: http://amigo.geneontology.org/amigo/term/GO_0000491
Set type: biological process
Association: gene-biological process associations from curated gene annotations
Measurement: association by literature curation

Genes (11):
TNIP1 TAF9 RUVBL2 SHQ1 NOPCHAP1 PIH1D2 ZNHIT6 NUFIP1 RUVBL1 PIH1D1 ZNHIT3
